Organism: Xenopus laevis
Source: Gene Ontology annotations
Aspect: molecular function
Evidence codes: IEA electronic annotation

Genes annotated directly (1):
- rpe.S (ribulose-5-phosphate-3-epimerase S homeolog): enables, IEA

GO term: D-ribulose-phosphate 3-epimerase activity
Catalysis of the reaction: D-ribulose 5-phosphate = D-xylulose 5-phosphate.
Identifier: GO:0004750
Parent terms: is a racemase and epimerase activity, acting on carbohydrates and derivatives
